abnormal meiotic spindle morphology
Mus musculus (genes given as human orthologs), Harmonizome dataset MPO Gene-Phenotype Associations

an anomaly in the formation of the ellipsoidal (bipolar) collection of fibers visible during nuclear division and cytokinesis responsible for accurate segregation of chromosomes during meiosis (Mammalian Phenotype Ontology, MP_0009761)

Link: http://www.informatics.jax.org/searches/Phat.cgi?id=MP:0009761
Set type: phenotype
Association: gene-phenotype associations from phenotyping studies of knockout mice
Measurement: association by various assays depending on phenotype

Genes (7):
- DICER1 (dicer 1, ribonuclease III)
- MOS (MOS proto-oncogene, serine/threonine kinase)
- BTRC (beta-transducin repeat containing E3 ubiquitin protein ligase)
- TP73 (tumor protein p73)
- KATNB1 (katanin regulatory subunit B1)
- EXO1 (exonuclease 1)
- MLH1 (mutL homolog 1)
